Organism: Homo sapiens
Source: Harmonizome dataset HPO Gene-Disease Associations
Set type: phenotype
Association: gene-phenotype associations by mapping disease genes to disease phenotypes
Measurement: association by data aggregation

Genes (50):
- NRTN (neurturin)
- GDNF (glial cell derived neurotrophic factor)
- ATP7A (ATPase copper transporting alpha)
- ELANE (elastase, neutrophil expressed)
- ACTG2 (actin gamma 2, smooth muscle)
- CD79A (CD79a molecule)
- IGHM (immunoglobulin heavy constant mu)
- TGM1 (transglutaminase 1)
- EDNRB (endothelin receptor type B)
- CD79B (CD79b molecule)
- RMRP (RNA component of mitochondrial RNA processing endoribonuclease)
- ADA (adenosine deaminase)
- BLNK (B cell linker)
- CYBB (cytochrome b-245 beta chain)
- CYBA (cytochrome b-245 alpha chain)
- ITGB4 (integrin subunit beta 4)
- G6PC3 (glucose-6-phosphatase catalytic subunit 3)
- RAG1 (recombination activating 1)
- NCF2 (neutrophil cytosolic factor 2)
- PLEC (plectin)
- AK2 (adenylate kinase 2)
- RAG2 (recombination activating 2)
- L1CAM (L1 cell adhesion molecule)
- LIG4 (DNA ligase 4)
- APC (APC regulator of Wnt signaling pathway)
- ABCA12 (ATP binding cassette subfamily A member 12)
- MMUT (methylmalonyl-CoA mutase)
- CTNNB1 (catenin beta 1)
- LRRC8A (leucine rich repeat containing 8 VRAC subunit A)
- BTK (Bruton tyrosine kinase)
- WAS (WASP actin nucleation promoting factor)
- HLA-B (major histocompatibility complex, class I, B)
- NCF4 (neutrophil cytosolic factor 4)
- GALT (galactose-1-phosphate uridylyltransferase)
- PIK3R1 (phosphoinositide-3-kinase regulatory subunit 1)
- DCLRE1C (DNA cross-link repair 1C)
- CYP4F22 (cytochrome P450 family 4 subfamily F member 22)
- ALOX12B (arachidonate 12-lipoxygenase, 12R type)
- LIPN (lipase family member N)
- RET (ret proto-oncogene)
- TCF3 (transcription factor 3)
- ECE1 (endothelin converting enzyme 1)
- WIPF1 (WAS/WASL interacting protein family member 1)
- IGLL1 (immunoglobulin lambda like polypeptide 1)
- IL2RG (interleukin 2 receptor subunit gamma)
- CHD7 (chromodomain helicase DNA binding protein 7)
- EDN3 (endothelin 3)
- IL7R (interleukin 7 receptor)
- NCF1 (neutrophil cytosolic factor 1)
- NIPAL4 (NIPA like domain containing 4)

Gene list: sepsis
Systemic disease associated with the presence of pathogenic microorganisms or their toxins in the blood.. Systemic inflammatory response syndrome with a proven or suspected infectious etiology. When sepsis is associated with organ dysfunction distant from the site of infection, it is called severe sepsis. When sepsis is accompanied by HYPOTENSION despite adequate fluid infusion, it is called SEPTIC SHOCK.|The presence of pathogenic microorganisms in the blood stream causing a rapidly progressing systemic reaction that may lead to shock. Symptoms include fever, chills, tachycardia, and increased respiratory rate. It is a medical emergency that requires urgent medical attention.|Septicemia caused by pyogenic microorganisms (e.g., STAPHYLOCOCCUS; BACILLUS), resulting in the formation of secondary foci of SUPPURATION and multiple ABSCESSES.|A disease of infectious agent resulting from the presence of pathogenic microbial agents, including pathogenic viruses, pathogenic bacteria, fungi, protozoa, multicellular parasites, and aberrant proteins known as prions. These pathogens are able to cause disease in animals and/or plants. Infectious pathologies are usually qualified as contagious disease (also called communicable disease) due to their potentiality of transmission from one person or species to another.|Sepsis associated with organ dysfunction distant from the site of infection. (Experimental Factor Ontology, EFO_0001420)
Link: http://compbio.charite.de/hpoweb/showterm?id=HP:0100806
